Organism: Mus musculus
Source: Enrichr library MGI Mammalian Phenotype Level 4 2024
Set type: genes associated with a phenotype
Resource: http://www.informatics.jax.org/

Genes (9):
Esrrg, Mmp14, Lepr, Mmp17, Ace, Col4a1, Umod, Cdkn1c, Ptgs2

Set: Abnormal Kidney Papilla Morphology MP:0004193
